# enterobactin binding

Organism: Canis lupus familiaris
Source: Gene Ontology annotations
Aspect: molecular function
Evidence codes: IBA biological aspect of ancestor; IEA electronic annotation; ISS sequence or structural similarity

Binding to enterobactin.

Genes annotated directly (2):
- ALB (albumin): enables, IEA; ISS; IBA
- LCN2 (lipocalin 2): enables, IEA

Identifier: GO:1903981
Synonyms: enterochelin binding
Parent terms: is a macrolide binding; is a anion binding; is a heterocyclic compound binding
